Organism: Homo sapiens
Source: Harmonizome dataset GeneRIF Biological Term Annotations
Set type: biological term
Association: gene-biological term associations from literature-supported statements describing functions of genes
Measurement: association by literature curation

Genes (757):
A2M, ABCA1, ABL1, ACSL4, ADAM17, ADAMTS9, ADCY2, ADIPOQ, ADM, ADORA2A, ADRA2B, AGER, AGO2, AGPS, AGT, AGTR1, AHR, AIF1, AIMP1, AKT1, AKT2, ALOX12, ALOX5, ANGPT1, ANGPT2,
ANKRD26, ANXA5, APAF1, APLN, APLNR, APOA1, APOBEC3G, APP, APPL1, AQP5, AR, ARAF, AREG, ARF1, ARL6IP5, ARPC5, ARR3, ARRB2, ASPH, ATF2, ATF4, ATF6, ATM, ATP6AP2, ATR,
AURKB, AXL, B2M, BAD, BAK1, BAX, BBC3, BCL2, BCL2L1, BCL2L11, BCL6, BDKRB2, BDNF, BECN1, BID, BIRC2, BIRC3, BIRC5, BMP2, BMP4, BMPR2, BRAF, BRAP, BRCA1, BSG,
C1QC, C3, C5, CA12, CA9, CALCA, CAMP, CARD11, CASP1, CASP2, CASP3, CASP8, CASP9, CASR, CAV1, CBL, CCAR1, CCL1, CCL15, CCL17, CCL19, CCL2, CCL22, CCL3, CCL5,
CCN1, CCN2, CCN4, CCND1, CCR1, CCR2, CCR3, CCR5, CCR7, CD14, CD209, CD274, CD36, CD38, CD40, CD44, CD63, CD93, CDC25B, CDC25C, CDH1, CDH13, CDH5, CDK5R1, CDKN1A,
CDKN1B, CDKN2A, CEBPA, CEBPB, CEBPG, CEL, CENPW, CFLAR, CFTR, CHEK1, CHI3L1, CHIT1, CHKA, CHRNA7, CIP2A, CLDN7, CNDP2, CNKSR3, CNR1, CNR2, CNTF, COL1A1, CREB1, CREBBP, CRH,
CRNDE, CRP, CRTC1, CSF2, CSF3, CSNK2B, CTNNB1, CUL7, CX3CL1, CXADR, CXCL1, CXCL10, CXCL12, CXCL8, CXCR1, CXCR2, CXCR4, CXXC4, CYBB, CYCS, CYP2B6, CYP2E1, DDB2, DDIT3, DDR2,
DEFB4A, DGKA, DHX15, DOK1, DOK2, DRD1, DRD2, DSG1, DUSP1, DUSP10, DUSP14, DUSP16, DUSP4, DUSP5, DUSP6, DUSP7, DUSP9, DYNLL1, E2F1, EDN1, EDN3, EEA1, EGF, EGFR, EGR1,
EGR2, EGR3, EIF2AK2, ELAVL1, ELK1, ENPP2, EP300, EPAS1, EPHA8, EPHB2, EPO, ERBB2, ERBB3, ERBB4, ERBIN, ERCC1, ESR1, ESR2, ETS1, ETS2, EXOC4, EXOC5, EZH2, EZR, F10,
F11R, F2, F2R, F2RL1, F3, F7, FABP4, FAS, FASLG, FBXW8, FCER2, FDPS, FGF10, FGF2, FGF23, FGFR1, FGFR2, FGFR3, FGL2, FHL2, FLOT1, FLOT2, FN1, FOS, FOXO1,
FOXO3, FPR2, FUT4, GAB1, GABPA, GADD45B, GATA1, GATA3, GDF15, GDF5, GFAP, GH1, GIP, GJA1, GNA11, GNAQ, GNAS, GPC6, GPER1, GPI, GRB2, GRIN1, GRK2, GRM1, GSK3B,
GSTP1, GULP1, HABP2, HBB, HBEGF, HBG1, HBP1, HCRT, HCRTR2, HGF, HGS, HIF1A, HLA-A, HMGB1, HMOX1, HNF4A, HOXA10, HOXB7, HRAS, HRH3, HRH4, HSD11B1, HSD3B1, HSD3B2, HSPA1A,
HSPA4, HSPB1, HSPB2, HTR3A, ICAM1, ICAM3, IFNA2, IFNAR2, IFNB1, IFNG, IFNL1, IFNL2, IGF1, IGF1R, IGF2, IGF2BP3, IGFBP1, IGFBP4, IGFBP5, IGFBP6, IGFBP7, IKBKG, IL10, IL12A, IL17A,
IL17RA, IL17RC, IL17RD, IL18, IL1A, IL1B, IL2, IL20, IL22RA1, IL23A, IL24, IL25, IL27, IL31RA, IL32, IL4, IL6, IL6ST, INHBA, INSL3, IRAK1, IRF3, IRS1, ITGA2, ITGA9,
ITGAM, ITGAV, ITGB1, ITGB2, ITGB3, ITGB4, ITGB6, ITPR1, JUN, KAT6B, KBTBD7, KCNB1, KCNMA1, KDR, KISS1, KIT, KITLG, KLF2, KNG1, KRAS, KSR1, KSR2, LACRT, LAMTOR3, LAX1,
LDLR, LEP, LEPR, LGALS1, LGALS3, LGALS7, LHB, LNX1, LRP1, LTF, MAFA, MAOB, MAP2K1, MAP2K2, MAP2K3, MAP2K4, MAP2K5, MAP2K6, MAP2K7, MAP3K1, MAP3K10, MAP3K11, MAP3K20, MAP3K3, MAP3K4,
MAP3K5, MAP3K7, MAP3K8, MAP4K1, MAPK1, MAPK10, MAPK11, MAPK12, MAPK13, MAPK14, MAPK3, MAPK6, MAPK7, MAPK8, MAPK9, MAPKAPK2, MAVS, MC4R, MDM2, MED28, MEF2A, MEF2C, MEFV, MET, MGMT,
MIF, MIR101-1, MIR10B, MIR140, MIR143, MIR145, MIR17, MIR198, MIR21, MIR26B, MIR27A, MIR431, MITF, MLANA, MMP1, MMP13, MMP14, MMP2, MMP3, MMP9, MRAS, MSH2, MSI2, MST1, MST1R,
MTDH, MTOR, MUC1, MUC5AC, MUC5B, MVP, MYC, MYD88, MYOC, MYOD1, NCOA1, NCOA2, NDRG2, NELFCD, NET1, NEU3, NEWENTRY, NFE2L2, NFKB1, NGFR, NLK, NLRP3, NME1, NOD1, NOS2,
NOS3, NOTCH3, NOX1, NOX4, NOX5, NPC2, NR1I2, NR1I3, NR2C2, NR2F1, NR3C1, NR4A1, NRAS, NRP1, NTRK1, NTRK2, NTS, NTSR1, NUDC, OCLN, OGG1, OPRK1, OTUB1, P2RX7, P2RY1,
P2RY6, PAEP, PAK1, PARP1, PCMT1, PCNA, PDCD1, PDGFA, PDGFRA, PDGFRB, PDPK1, PEBP1, PECAM1, PELI3, PELP1, PF4, PF4V1, PGR, PIAS1, PIK3CA, PIK3CB, PIK3CG, PIK3R1, PKN1, PLA2G4A,
PLA2G6, PLA2G7, PLAT, PLAU, PLAUR, PLD1, PLD2, PLG, PLXNB1, PODXL, POU1F1, PPARG, PPARGC1A, PPM1D, PPP1R14A, PPP2CA, PPP2R5B, PRDX6, PRKAA1, PRKAB1, PRKACA, PRKAR1A, PRKCA, PRKCB, PRKCD,
PRKCE, PRKCH, PRKCQ, PRKD1, PRKD2, PRKG2, PRLR, PRMT1, PRMT5, PROCR, PROK1, PROM1, PSAP, PSEN2, PSMD1, PSMD4, PTAFR, PTGER4, PTGFR, PTGIS, PTGS2, PTH, PTK2, PTK2B, PTN,
PTPN11, PTPN6, PTPRC, PXN, PYCARD, RAB21, RAC1, RACK1, RAF1, RAP1A, RAPGEF3, RAPGEF4, RARA, RASSF1, RB1, RBBP4, RBPJ, RECK, REL, RELA, RET, RETN, REXO1, RHOA, RHOB,
RHOC, RIGI, RIT1, ROCK1, ROS1, RPS19, RPS6KA1, RPS6KA3, RPS6KB1, RPTOR, RUNX2, S100A12, S100A2, S100A6, S100A8, S100A9, S100P, S1PR2, SAA1, SACK1A, SARM1, SCRIB, SDC4, SELE, SELENON,
SELL, SELPLG, SEMA3A, SEMA4D, SERPINC1, SERPINE1, SFN, SFTPA1, SH3KBP1, SHBG, SHC1, SLC1A5, SLC2A5, SLC6A4, SLC9A1, SMAD2, SMAD3, SMAD4, SMAD6, SMAD7, SMG1, SMPD1, SMPD2, SMPD3, SNCG,
SNRPE, SOAT1, SOCS1, SOX9, SP1, SPAG9, SPARCL1, SPHK1, SPRED1, SPRED2, SPRR3, SPRY2, SPRY4, SRC, SREBF1, SRP72, STAR, STAT1, STAT3, STAT5B, STAT6, STK3, SUCNR1, SYK, TAB1,
TCF7L2, TEK, TERT, TFPI, TGFB1, TGFB2, TGFBR1, TGFBR2, TGFBR3, TGM2, THBD, THBS1, THRA, TICAM1, TIMP1, TJP1, TLR2, TLR3, TLR4, TLR5, TMEM184B, TNC, TNF, TNFRSF10A, TNFRSF10B,
TNFRSF11B, TNFRSF1A, TNFRSF9, TNFSF11, TNFSF13, TNFSF13B, TNFSF9, TNS1, TOB1, TOP1, TP53, TP63, TP73, TRAF4, TRAF6, TRIB1, TRPM7, TRPV1, TSC2, TSC22D3, TSLP, TSPO, TXN, TXNIP, TYR,
UCN, UCN2, UCN3, UCP2, UGT1A1, ULBP2, USP15, VCAM1, VCAN, VDR, VEGFA, VEGFC, VWF, WDR26, WNT3, WNT5A, WT1, XIAP, XPO1, XRCC1, YWHAE, ZFP36, ZFYVE16, ZIC1, ZMYM2,
ZNF322, ZNF418, ZNF436, ZNF540, ZNF569, ZNF606, ZNHIT1

Set: mapk
